Cell type: Differentiated cells, NA
Species: Mus musculus
Database: singleCellBase
Papers: Identification of dynamic undifferentiated cell states within the male germline
Tissue: NA

Markers, PMID 30026551 (2):
Kit, Stra8
